Acute Chest Syndrome
Homo sapiens, Enrichr library DisGeNET

Set type: genes associated with a disease
Resource: https://www.disgenet.org

Genes (29):
CASP1, CSF3, CXCL8, CYP2C19, EDN1, FEV, GSTM1, GSTT1, HBA1, HBA2, HMOX1, HPX, IL18, IL1B, IL6, INSRR, LDLR, LIPA, MIR122, MTHFR, NANOS1, NLRP3, NOS1, NOS2, NOS3,
P2RY12, SELL, TLR4, VEGFA
